Organism: Sus scrofa
Source: Gene Ontology annotations
Aspect: biological process
Evidence codes: IEA electronic annotation

Genes annotated directly (2):
- ZNRF3 (zinc and ring finger 3): involved in, IEA
- GPC3 (glypican 3): involved in, IEA

Further genes annotated to more specific terms (10):
- DAB2 (DAB adaptor protein 2)
- DACT1 (dishevelled binding antagonist of beta catenin 1)
- NKD1
- NPHP3 (nephrocystin 3)
- PLEKHA4 (pleckstrin homology domain containing A4)
- RSPO3 (R-spondin 3)
- SFRP1 (secreted frizzled related protein 1)
- SFRP4 (secreted frizzled related protein 4)
- SFRP5 (secreted frizzled related protein 5)
- WNT5A (Wnt family member 5A)

GO term: regulation of non-canonical Wnt signaling pathway
Any process that modulates the frequency, rate or extent of non-canonical Wnt signaling pathway.
Identifier: GO:2000050
Synonyms: regulation of beta-catenin-independent Wnt receptor signaling pathway; regulation of non-canonical Wnt receptor signaling pathway; regulation of non-canonical Wnt receptor signalling pathway; regulation of non-canonical Wnt-activated signaling pathway
Parent terms: is a regulation of Wnt signaling pathway
Regulates: regulates non-canonical Wnt signaling pathway
Child terms with annotated genes: negative regulation of non-canonical Wnt signaling pathway (3); positive regulation of non-canonical Wnt signaling pathway (6); regulation of Wnt signaling pathway, planar cell polarity pathway (6)
